GO term: heart morphogenesis
Species: Canis lupus familiaris
Database: Gene Ontology annotations
Description: The developmental process in which the heart is generated and organized. The heart is a hollow, muscular organ, which, by contracting rhythmically, keeps up the circulation of the blood.
Identifier: GO:0003007
Parent terms: is a animal organ morphogenesis; part of heart development
Child terms with annotated genes: cardiogenic plate morphogenesis (1); embryonic heart tube morphogenesis (22); outflow tract morphogenesis (43); endocardial cushion morphogenesis (17); cardiac chamber morphogenesis (61); growth involved in heart morphogenesis (3); cardiac muscle tissue morphogenesis (32); cardiac epithelial to mesenchymal transition (9); heart formation (9); cell adhesion involved in heart morphogenesis (5)
Aspect: biological process
Evidence codes: IBA biological aspect of ancestor; IEA electronic annotation

Genes annotated directly (1):
- TBXT (T-box transcription factor T): involved in, IEA; IBA

Genes annotated directly: involved in, IEA (11):
- MYBPC3 (myosin binding protein C3)
- GATA4 (GATA binding protein 4)
- DCHS2 (dachsous cadherin-related 2)
- TGFB2 (transforming growth factor beta 2)
- FLRT2 (fibronectin leucine rich transmembrane protein 2)
- ALPK2 (alpha kinase 2)
- HTR2B (5-hydroxytryptamine receptor 2B)
- MRPL17 (mitochondrial ribosomal protein L17)
- NOTCH2 (notch receptor 2)
- EPHB4 (EPH receptor B4)
- CCM2L (CCM2 like scaffold protein)

Genes annotated directly: involved in, IBA; IEA (6):
- BMP4 (bone morphogenetic protein 4)
- CHD7 (chromodomain helicase DNA binding protein 7)
- MESP1 (mesoderm posterior bHLH transcription factor 1)
- MESP2 (mesoderm posterior bHLH transcription factor 2)
- NIPBL (NIPBL cohesin loading factor)
- TBX19 (T-box transcription factor 19)

Further genes annotated to more specific terms (91):
CTNNB1 TBX20 MYL3 WNT5A CITED2 SMO RYR1 ZFPM1 FHL2 HAND1 HAS2 NPY1R PKD2 SFRP2 NPY5R ANKRD1 SMAD7 JAG1 SLIT3 EDN1 HEYL BMPR1A HAND2 NRP2 SMAD6
PLXND1 DVL2 GATA5 DLL4 GSK3A ILK IHH PKP2 NPHP3 ZFPM2 SOX17 ADAMTS5 GATA6 TCAP BMP7 BMPR2 ACVR1 PRICKLE1 TTN ASB2 ADGRG6 S1PR1 WNT11 SOX11 ADAMTS19
TGFBR2 MYL2 SOX4 SEMA3C ISL1 SHOX2 MYLK2 NOTCH1 BMP10 HEY2 GATA3 DSP FOXH1 TNNT2 DNAAF19 NPY2R NOG TBX2 GJA5 DNAAF1 LOC609612 FGF8 PROX1 ID2 POU4F1
CCDC40 TNNC1 SMAD4 ENG ELN LEMD2 TGFB1 DVL1 RBM20 TGFBR3 TBX5 MED1 SOX9 FOXF1 SNAI1 EDNRA
